Set: chorion
Species: Drosophila melanogaster
Database: FlyEnrichr library Anatomy GeneRIF Predicted zscore
Set type: genes predicted for the term from their co-expression with genes already linked to it

Genes (26):
- smg (smaug)
- Duox (Dual oxidase)
- ovo (ovo)
- hop (hopscotch)
- chm (chameau)
- Marcal1 (Marcal1)
- CycA (Cyclin A)
- CycE (Cyclin E)
- G9a (G9a)
- polo (polo)
- bam (bag of marbles)
- fs(1)M3 (female sterile (1) M3)
- Girdin (girdin)
- zld (zelda)
- Rab23 (Rab23)
- hb (hunchback)
- Ptp69D (Protein tyrosine phosphatase 69D)
- chif (chiffon)
- Bre1 (Bre1)
- Su(var)3-3 (Suppressor of variegation 3-3)
- tor (torso)
- Acf (ATP-dependent chromatin assembly factor large subunit)
- vas (vasa)
- BigH1 (Histone H1 variant BigH1)
- da (daughterless)
- fs(1)N (female sterile (1) Nasrat)
